Organism: Homo sapiens
Source: Harmonizome

## PMC2864807__F2
PPAR Signaling Pathway and Cancer-Related Proteins in Celiac Disease-Associated Tissue Damage. (Pathway Figure Optical Character Recognition, )
Genes: ACADM, APOC3, FABP2, HMGCS2

## PMC3135180__F3
Convergent stem cell regulatory networks control expression of key stem cell genes (Pathway Figure Optical Character Recognition, )
Genes: LEF1, NANOG, SOX2, ZFP42

## PMC3158598__F1
Representation of PTEN/Akt/mTOR (phosphatase and tensin homolog/Akt/mammalian target of rapamycin) pathway (Pathway Figure Optical Character Recognition, )
Genes: EIF4E, MTOR, PTEN

## PMC2173816__F3
Down-regulation of the inflammatory response (Pathway Figure Optical Character Recognition, )
Genes: BID, CASP3, CASP9, MKKS, PDK1

## PMC262380__F9
Free p65 can protect against TNF-Alpha-induced apoptosis in the absence of IKK activity (Pathway Figure Optical Character Recognition, )
Genes: LTB, RELB, TNF

## PMC2954727__F1
Working model of the effects of E2 on cell migration (Pathway Figure Optical Character Recognition, )
Genes: EGFR, NODAL, PAK1, SRC, VAV2

## PMC2737093__F6
Schematic view of PPARG activation in VSMCs (Pathway Figure Optical Character Recognition, )
Genes: CCN2, EGR1, MMP24, SMAD2, SMAD3

## PMC138838__F1
Signaling through mammalian and Drosophila Toll-family receptors (TLRs) (Pathway Figure Optical Character Recognition, )
Genes: CD14, LBP, MYD88, TLR4

## PMC2743781__F3
NAD biosynthetic pathways from nicotinamde and nicotinic acid in yeast, invertebrates, and mammals (Pathway Figure Optical Character Recognition, )
Genes: NAMPT, NMNAT1, NMNAT2, NMNAT3, SIRT1

## PMC3139406__F7
Schematic presentation of the potential signaling pathway triggered by RANTES and MCP-1 through CC chemokine receptor 1/3/5 (CCR1/3/5) and CCR2 (Pathway Figure Optical Character Recognition, )
Genes: CCL2, CCL5, CCR2

## PMC1896004__F4
Signaling pathways downstream of the Toll/TLRs (Pathway Figure Optical Character Recognition, )
Genes: ECSIT, IRAK4, MKKS, MYD88, TRAF6

## PMC3134994__F1
Schematic Illustration: TGF-beta signaling pathway (Pathway Figure Optical Character Recognition, )
Genes: SMAD2, SMAD4, SMAD7

## PMC2174844__F8
The FN-dependent matrix survival pathway activated in primary RSF when serum is absent (Pathway Figure Optical Character Recognition, )
Genes: KIN, PAK1, RAC1

## PMC2376243__F8
Schematic mechanism of AB oligomer-mediated aberrant PAK activation and translocation in Alzheimer disease pathogenesis (Pathway Figure Optical Character Recognition, )
Genes: CDK5, FYN, TIAM1

## PMC2841148__F6
Proposed TLR/NFKB signaling pathway activation in a non-infectious, high VT mechanical ventilation experimental model (Pathway Figure Optical Character Recognition, )
Genes: IRAK2, IRAK3, IRAK4

## PMC2865336__F7
Role of Rad9A in the G2 decatenation checkpoint (Pathway Figure Optical Character Recognition, )
Genes: ATR, BRCA1, RAD9A, TOPBP1, WRN

## PMC2563180__F3
The cardiofaciocutaneous syndrome (Pathway Figure Optical Character Recognition, )
Genes: BRAF, HRAS, KRAS

## PMC2768836__F1
Role of clathrin adaptor proteins in melanosome biogenesis (Pathway Figure Optical Character Recognition, )
Genes: EEA1, KIF13A, TF

## PMC2886346__F10
The pathway signaling to ERESs (Pathway Figure Optical Character Recognition, )
Genes: ARAF, EGF, EGFR, MAP3K1, NF1

## PMC2484121__F2
Small Integrin-Binding LIgand N-linked Glycoproteins (SIBLINGs): Multifunctional proteins in cancer. (Pathway Figure Optical Character Recognition, )
Genes: CD44, DMP1, MMP9, PI3, PTEN

## PMC1183479__F8
Activation of protein synthesis in cardiomyocytes by the hypertrophic agent phenylephrine requires the activation of ERK and involves phosphorylation of tuberous sclerosis complex 2 (TSC2) (Pathway Figure Optical Character Recognition, )
Genes: MTOR, TSC1, TSC2

## PMC2909379__F3
Hox Genes and Regional Patterning of the Vertebrate Body Plan. (Pathway Figure Optical Character Recognition, )
Genes: CDX2, CDX4, HOXB8, HOXC13, LEF1

## PMC3118552__F7
Activation of the Stress Protein Response Inhibits the STAT1 Signaling Pathway and iNOS function in Alveolar Macrophages: Role of Hsp90 and Hsp70 (Pathway Figure Optical Character Recognition, )
Genes: JAK1, JAK2, STAT1

## PMC3050040__F1
Major kinase signaling cascades involved in drug addiction (Pathway Figure Optical Character Recognition, )
Genes: BRAF, CDK5, ELK1

## PMC2405914__F4
Catenins: Keeping Cells from Getting Their Signals Crossed (Pathway Figure Optical Character Recognition, )
Genes: CDC42, SHH, TYR, WNT11

## PMC1994616__F2
New molecularly targeted therapies for lung cancer (Pathway Figure Optical Character Recognition, )
Genes: ADAM10, APC, SMO

## PMC22365__F5
Evolutionary conservation of the DNA damage and the replication checkpoints (Pathway Figure Optical Character Recognition, )
Genes: ATM, ATR, CDC25C, CDS1

## PMC3122626__F9
The calcineurin signaling pathway in C (Pathway Figure Optical Character Recognition, )
Genes: FPR1, MID1, RCN1

## PMC2935632__F7
Schemes of the opposing responses of p53 after lupulone treatment in SW620 and SW480 cells (Pathway Figure Optical Character Recognition, )
Genes: BAX, CASP3, CASP9, FADD

## PMC2842525__F2
IFNA signal transduction (Pathway Figure Optical Character Recognition, )
Genes: IRF9, JAK1, STAT1, STAT2, TYK2


Collection: PFOCR Pathway Figure Associations 2023
